Organism: Schizosaccharomyces pombe
Source: PomBase single-locus phenotype annotations

Genes whose perturbation gives this phenotype (4):
- cut7 (kinesin-5 family plus-end directed microtubule motor, bimC subfamily Cut7): cut7-24 (amino_acid_mutation, Not assayed or wild type, Enzyme assay data) PMID:12815070
- nda3 (beta-1 tubulin): nda3-KM311 (amino_acid_mutation, Not assayed or wild type, microscopy) PMID:8978687
- cut12 (protein Cut12): cut12-1 (partial_amino_acid_deletion, Not assayed or wild type, Enzyme assay data) PMID:12815070
- rae1 (nucleoporin Rae1): rae1-1 (amino_acid_mutation, Not assayed or wild type, Enzyme assay data) PMID:9301023

Phenotype: normal protein kinase activity during mitosis
A molecular function phenotype in which the observed rate of a protein kinase activity is normal (i.e. indistinguishable from wild type) during mitosis.
Identifier: FYPO:0005717
Parent terms: is a normal protein kinase activity
